# URINARY SYSTEM DISEASE

Organism: Homo sapiens
Source: Enrichr library Jensen DISEASES Experimental 2025
Set type: genes associated with a disease
Resource: http://diseases.jensenlab.org/

Genes (573):
NFATC1, FAF1, PSMB9, PDILT, FKBPL, FCRL4, TRPV6, CARD9, INAFM2, MARVELD3, WRAP53, OPRPN, KCNK16, ALPG, COL4A4, ST6GAL1, ABCG2, ENTPD3, RING1, PRRC2A, TCF21, GATM, CD28, LST1, DCDC1,
DDR1, AKAP11, EML2, BTG4, MET, LY6G6C, TNFSF4, CFHR3, DEFA6, CD68, SAT2, TXNL4B, KRT6A, KIR3DL2, SLC13A3, TNXB, UBC, AOPEP, HPR, APOM, GP2, GPN1, TMEM171, RNASET2, SCNN1G,
SLC25A20, PLCB2, NCOR2, TNFSF13, PMPCA, KAT5, HLA-DQA2, MUC22, TBX4, SHD, MARCHF1, TNFSF8, NPAT, MXD3, CRY1, CCDC121, PLK5, MUC21, SAMD7, HLA-DMB, QPCTL, FNDC4, ENTR1, SLC30A10, PKD1L3,
PSD4, TNFRSF10B, DEFA4, PUS10, BAG6, ODF1, EGFL8, SFTA2, RPGRIP1L, CTSW, TEX38, CARMIL1, REEP3, UQCR11, RAB7A, STN1, ZNF469, ACSM5, PHGR1, ITGB6, HLA-DRB5, NMT2, PBX2, COG7, TRAPPC3L,
POC1A, PRKN, PM20D2, ATM, MRPS18A, NFKBIL1, LYN, SSPN, SCARB1, CFL1, PAPOLG, PF4V1, GABRR1, RAB24, DEFA3, KRT6C, TBX2, RREB1, SLK, TEX48, DZIP1, C6orf15, MYH9, HLA-DPA1, ZMIZ1,
C2, MYNN, TNFSF12, INPP5E, SLC22A3, MFF, ASCC3, LY6G6D, NEU1, AFF3, IP6K2, KIR2DL4, PRODH2, PAK6, ITGAX, DCDC2C, SAYSD1, ADAMTSL5, DBN1, FBP1, PLA2R1, CCDC9B, MKNK1, POU5F1, CHAF1A,
C4B, CALHM5, ITGAM, ATF6B, TFAP2D, COL11A2, OVOL1, MUC3A, ACSM2A, TMEM174, RGS6, NSD1, MORC3, UBE2J1, ACCS, PKN1, RAB29, GGA2, MBD3, RRAGD, GPSM1, EFEMP2, HOXD3, CAPZA2, DDX39A,
SNCAIP, DEFA1B, FIBP, DPF3, LRRIQ4, KRTCAP3, ATP1B2, HLA-DMA, HLA-C, MUC12, OCSTAMP, UNCX, RSPH14, CCDC158, EVX2, SAMD3, KCNT2, AMPD3, C4A, ZFAND2A, GCKR, SLC35G6, GNAZ, PSMB8, ATP6V1G2,
HSPA1B, TYROBP, HSPA1A, POLR2A, PFN3, CD86, HLA-DRB1, ANKRD63, SOX15, RHEB, USP40, APOL4, IRF8, ADGRE5, TP53, HLA-A, HLA-B, HSD17B8, IRF4, AGPAT4, HLA-DOA, CSTA, ANKRD6, GRIK2, SCGN,
COLEC11, TNF, TRPM6, TNFRSF13B, GIPR, FTO, PROSER3, KNCN, SLC17A4, MTMR3, LY6G6F, KRT85, PARM1, VARS2, STAP2, MUCL3, SHROOM3, TBC1D3F, DSE, ZEB2, PAX8, ZNF619, COL4A3, COL6A6, AGPAT5,
PRKAG2, ZC3H18, AMBN, EPAS1, APOL2, H2AC1, DAB2, KRT71, HLA-DQA1, CELF2, FCRL2, ALPP, KCNK5, INMT, PPIF, ZNF821, HLA-DOB, APLP1, BUB1B, EFCAB14, SERPINE1, VARS1, FXR2, SASH1, RGS14,
HLA-DPB1, RNF141, GRAMD2B, LTA, CYP21A2, ARHGAP33, PDLIM7, SIM1, GLP1R, HOXD4, BRD2, FCRL5, RAPH1, GHRHR, MOB3C, APOL1, CASR, HP, EHMT2, SLC2A10, C9, TCF7L2, SAMD5, PHLPP2, AIF1,
SLC39A8, MYO19, LRRC34, DDX39B, PSORS1C2, H2BC1, C1orf185, NPHS1, ACTRT3, ZBTB12, LY75, ATG16L1, SH3PXD2A, CFH, ZFPM1, C6orf47, ZNF512, KCNK17, IL1RN, TNFRSF10C, SLC41A1, PPP1R11, MPIG6B, NCR3, SAPCD1,
PIP5K1B, SH3GL1, TP53RK, HORMAD2, DEFA5, C9orf40, RPL14, SEMA6A, HLA-DQB2, GTF2H4, HOXD12, KRT82, SLC28A1, LIN37, HOXD13, DHRS11, ATP9B, MINDY4, LRRC31, CFAP299, JMJD1C, SOFU1, DMBX1, KIR3DL1, MUC7,
MUC17, HOXD8, ITPR2, REV1, EXT2, ARIH2, ALLC, LMAN2, DUSP7, OPA3, NUCKS1, KRT6B, AGPAT1, FAM171A1, SENP3, HSPA1L, COX6A2, GRK6, FCHO2, ZNF620, SLC22A1, ACBD7, ZNF474, UMOD, RHOBTB2,
YJU2, FCRL3, MICALL2, XKR5, PRDM8, AP5B1, NFKBID, BCAS3, NRBP1, BTNL2, RNF5, F12, ATXN1L, PFDN4, WDR72, DIP2C, AGER, DGKH, DNLZ, DDAH2, HLA-DRA, TFAP2B, EXPH5, CHST9, RAP1GAP,
ECEL1, TCF3, CXCL1, GGNBP2, KNSTRN, SDCCAG8, DHODH, IST1, NBPF3, SNRPD2, PM20D1, HOXD1, COMMD10, DGKD, MPND, TRPV5, CSNK2B, PIGW, ALPL, PDE8A, NOTCH4, TECR, RXRB, DIS3L2, CCHCR1,
PTGS2, DISP2, PPT2, ITGAD, KEL, STAC, SLC22A2, RPP38, HCST, NDUFB7, HSPB6, RNASEH2C, PRKAR2A, APOL3, THADA, EPHB6, NLRP2, SEC16A, ABHD16A, ZNF843, GABRR2, DMPK, KRT84, QTMAN, SHBG,
RNLS, PTGER1, RELA, AMTN, LRFN3, RAB36, KIRREL2, TMEM244, KRT5, POGLUT3, VAV3, SLC34A1, SLC39A7, CPS1, UGT8, HOXD9, TSBP1, LY6G5B, CXCL6, IFT172, DEFA1, ALPI, CEP170, TAP2, MANBA,
ZCCHC24, GPR4, NELFE, TMIGD2, REL, TBPL1, CYP24A1, FCAR, ZFP36L2, CALHM6, ACCSL, PKD2, GPSM3, CDKN2C, PSORS1C1, MSH5, EPRS1, BCAS1, SCAF8, CCDC187, POU2AF1, MEX3D, KRT75, RPL39L, SIX5,
TAP1, ZNHIT3, SNX32, MRM1, CCR6, IGF2R, POLR1C, EIF4A1, FBXO46, CHAF1B, SLC30A4, HIBADH, DNAJB1, PRRT1, DDX1, FGF5, SNAPC4, CFB, CLIC1, LTB, LARP4B, DXO, CALHM4, SLC17A1, WHR1,
GPANK1, MPDU1, HOXD10, ZBTB4, PRR7, SLC44A4, COL6A5, AP1G1, CLDN14, NLRP7, RPN1, SLC45A3, NFKB1, SCNN1B, TCF19, ZNF621, NCR1, ALDH7A1, PLCB1, AQP1, COXFA4L3, RPL29, TRIM56, DMRTA2, LYST,
FSD1, MYEOV, RNF39, HOXD11, LSM2, GIPC1, MUS81, LIPJ, PRELID1, NID1, PEBP4, SSR1, DEFB1, C11orf65, MPRIP, SAG, CLDN10, ATPAF1, L3MBTL3, TNFSF15, LY6G5C, DUSP22, CCSER1
